Organism: Saccharomyces cerevisiae S288C
Source: Saccharomyces Genome Database phenotype annotations (part 1 of 2)

Genes whose perturbation gives this phenotype (606):
- AAD6: null, heterozygous diploid, systematic mutation set PMID:14718172
- AAT2: null, systematic mutation set, weak sensitivity PMID:14661025; null, homozygous diploid, systematic mutation set PMID:19129474
- ACK1: null, systematic mutation set, moderate sensitivity PMID:14661025; null, classical genetics PMID:18806213; null, systematic mutation set PMID:22511765; 1 more
- ADA2: null, classical genetics PMID:20635087; null, homozygous diploid PMID:31904504
- ADK1: null, systematic mutation set, strong sensitivity PMID:14661025
- ADO1: null, systematic mutation set, moderate sensitivity PMID:14661025; null, homozygous diploid, systematic mutation set PMID:19129474; null, homozygous diploid PMID:31904504
- AFG3: null, heterozygous diploid, systematic mutation set PMID:14718172
- AGP1: null, systematic mutation set PMID:21179023
- AGP2: null, systematic mutation set, weak sensitivity PMID:14661025
- AIM26: null, homozygous diploid, systematic mutation set PMID:19129474; null, systematic mutation set PMID:22511765
- AIM3: null, systematic mutation set PMID:21179023
- AIM34: null, systematic mutation set PMID:21179023
- AIM44: null, systematic mutation set PMID:22511765
- AKR1: null, systematic mutation set, strong sensitivity PMID:14661025
- ALF1: null, systematic mutation set PMID:22511765
- ALG12: null, systematic mutation set PMID:21179023; null, classical genetics, decreased resistance to ER stress, induced by tunicamycin PMID:23167605; null, classical genetics PMID:24391512
- ALG6: null, systematic mutation set PMID:21179023
- ALG7: null, heterozygous diploid, systematic mutation set PMID:14718172; repressible, classical genetics PMID:15794922; reduction of function, competitive growth PMID:18622397; 1 more
- ALG9: null, homozygous diploid PMID:16380504
- ANT1: null, heterozygous diploid, systematic mutation set PMID:14718172
- API2: null, homozygous diploid PMID:31904504
- APQ12: null, systematic mutation set PMID:22511765
- APT1 (adenine phosphoribosyltransferase APT1): null, systematic mutation set PMID:22511765
- ARL1: null, systematic mutation set PMID:21179023; null, classical genetics, Inducing UPR with tunicamycin; reduced growth PMID:26966233
- ARL3: null, systematic mutation set PMID:21179023; null, classical genetics, Inducing UPR with tunicamycin; reduced growth PMID:26966233
- ARO1: null, systematic mutation set, strong sensitivity PMID:14661025; null, systematic mutation set PMID:21179023
- ARO2: null, homozygous diploid, systematic mutation set PMID:19129474
- ARP4: null, heterozygous diploid, systematic mutation set PMID:24360837
- ARP8 (Arp8p): null, systematic mutation set, weak sensitivity PMID:14661025; null, systematic mutation set PMID:21179023
- ASC1: null, systematic mutation set PMID:22511765
- ASK10: null, systematic mutation set PMID:21179023
- ATG15: null, classical genetics PMID:18806213
- ATP5: null, systematic mutation set, strong sensitivity PMID:14661025
- AVO2: null, systematic mutation set PMID:21179023
- AVT2: null, systematic mutation set PMID:21179023
- BBC1: null, systematic mutation set PMID:21179023
- BCK1: null, systematic mutation set, strong sensitivity PMID:14661025; null, homozygous diploid PMID:16380504; null, classical genetics PMID:18806213; 2 more
- BCK2: null, systematic mutation set PMID:21179023
- BEM2: null, systematic mutation set PMID:21179023; null, systematic mutation set PMID:22511765
- BIM1: reduction of function, systematic mutation set PMID:34663920
- BMH2: null, systematic mutation set PMID:21179023
- BRE5: null, systematic mutation set PMID:21179023
- BRO1: null, systematic mutation set PMID:22511765; null, homozygous diploid PMID:31904504
- BST1: null, classical genetics PMID:24391512
- BUD19: null, systematic mutation set, moderate sensitivity PMID:14661025
- BUD3: null, systematic mutation set PMID:21179023
- BUR2: null, homozygous diploid, systematic mutation set PMID:19129474; null, systematic mutation set PMID:22511765
- BXI1: null, classical genetics, same phenotype is observed in the Sigma1278b strain background PMID:21673967
- BYE1: null, systematic mutation set PMID:21179023
- CAJ1: null, systematic mutation set PMID:21179023
- CBK1: null, heterozygous diploid, systematic mutation set PMID:14718172
- CCH1 (calcium channel protein CCH1): null, systematic mutation set, weak sensitivity PMID:14661025; null, systematic mutation set PMID:21179023; null, systematic mutation set PMID:22511765; 1 more
- CCS1: null, systematic mutation set, moderate sensitivity PMID:14661025; null, classical genetics, aerobic conditions PMID:19129474; null, homozygous diploid, systematic mutation set PMID:19129474; 1 more
- CDC1: conditional, classical genetics, permissive temperature (27°C) PMID:25165136
- CDC16: null, heterozygous diploid, systematic mutation set PMID:14718172
- CDC37 (Hsp90 co-chaperone CDC37): reduction of function, classical genetics PMID:40902971
- CDC42: reduction of function, competitive growth PMID:18622397
- CDC50: null, homozygous diploid PMID:31904504
- CDC73: null, systematic mutation set PMID:21179023
- CEX1: null, homozygous diploid, systematic mutation set PMID:24360837
- CHC1: null, systematic mutation set PMID:22511765
- CHD1: reduction of function, systematic mutation set PMID:34663920
- CHL1: null, classical genetics PMID:18806213; reduction of function, systematic mutation set PMID:34663920
- CHO2: null, systematic mutation set PMID:21179023
- CIK1 (Cik1p): null, classical genetics PMID:18806213
- CIN1 (Cin1p): null, heterozygous diploid, systematic mutation set PMID:14718172
- CIS3: null, heterozygous diploid, systematic mutation set PMID:14718172
- CLA4: null, systematic mutation set PMID:22511765
- CLB3: null, systematic mutation set PMID:21179023
- CLB4: null, systematic mutation set PMID:21179023
- CLC1: null, systematic mutation set PMID:22511765
- CLN1: null, systematic mutation set PMID:21179023
- CMP2: null, systematic mutation set PMID:21179023
- CMR2: null, homozygous diploid PMID:16380504
- CNB1: null, systematic mutation set, strong sensitivity PMID:14661025; null, homozygous diploid PMID:16380504; null, homozygous diploid, systematic mutation set PMID:19129474; 4 more
- CNE1: null, systematic mutation set PMID:21179023
- CNM67: null, homozygous diploid, systematic mutation set PMID:19129474; null, homozygous diploid PMID:31904504
- COA4: null, systematic mutation set, strong sensitivity PMID:14661025
- COG1: null, homozygous diploid PMID:31904504
- COG5: null, systematic mutation set PMID:21179023
- COP1: null, heterozygous diploid, systematic mutation set PMID:24360837
- COQ3: null, systematic mutation set PMID:22511765
- COX7: null, heterozygous diploid, systematic mutation set PMID:14718172
- CPR1: null, systematic mutation set PMID:21179023
- CRN1: null, systematic mutation set PMID:21179023
- CRZ1 (DNA-binding transcription factor CRZ1): null, homozygous diploid, systematic mutation set PMID:19129474
- CSE1: null, heterozygous diploid, systematic mutation set PMID:14718172
- CSF1: null, classical genetics PMID:18806213; null, homozygous diploid PMID:31904504
- CSG2 (mannosylinositol phosphorylceramide synthase regulatory subunit): null, homozygous diploid, systematic mutation set PMID:19129474; null, systematic mutation set PMID:21179023; null, classical genetics PMID:32183277
- CTF19: null, classical genetics PMID:18806213
- CTF4: null, heterozygous diploid, systematic mutation set PMID:14718172
- CTI6: null, systematic mutation set PMID:21179023
- CTK1 (cyclin-dependent serine/threonine protein kinase CTK1): null, heterozygous diploid, systematic mutation set PMID:14718172
- CUE5: null, systematic mutation set PMID:21179023
- CWC21 (U2-type spliceosomal complex subunit CWC21): null, systematic mutation set PMID:21179023
- CWH41: null, systematic mutation set PMID:21179023
- CYC8: null, classical genetics PMID:35123133
- CYS4: null, systematic mutation set, weak sensitivity PMID:14661025
- DAL81: null, homozygous diploid PMID:16380504; null, systematic mutation set PMID:21179023
- DAL82: null, heterozygous diploid, systematic mutation set PMID:14718172
- DCC1: null, heterozygous diploid, systematic mutation set PMID:14718172
- DEF1: null, systematic mutation set, weak sensitivity PMID:14661025
- DEG1: null, homozygous diploid PMID:31904504
- DFM1: null, heterozygous diploid, systematic mutation set PMID:14718172
- DFP2: null, systematic mutation set PMID:22511765
- DID2: null, homozygous diploid PMID:16380504
- DID4: null, systematic mutation set, moderate sensitivity PMID:14661025
- DIE2: null, heterozygous diploid, systematic mutation set PMID:14718172
- DIG2 (Dig2p): null, heterozygous diploid, systematic mutation set PMID:24360837
- DOA1: null, systematic mutation set PMID:21179023
- DOA4: null, systematic mutation set, weak sensitivity PMID:14661025
- DOT1: null, systematic mutation set PMID:21179023
- DOT6: null, systematic mutation set PMID:21179023
- DUO1: null, heterozygous diploid, systematic mutation set PMID:14718172
- ECM1: null, systematic mutation set PMID:22511765
- ECM22: reduction of function, systematic mutation set PMID:34663920
- ECM7: null, systematic mutation set PMID:22511765
- EFM2: null, classical genetics PMID:25231983
- EFM3 (protein-lysine N-methyltransferase): null, classical genetics PMID:25231983
- EFM4: null, systematic mutation set PMID:22511765
- EFT2: null, heterozygous diploid, systematic mutation set PMID:14718172; reduction of function, systematic mutation set PMID:34663920
- EGD1: null, classical genetics PMID:18806213
- ELO2: reduction of function, systematic mutation set PMID:34663920
- ELP2: null, homozygous diploid, systematic mutation set PMID:19129474
- EMC5: null, systematic mutation set PMID:21179023
- EMP47: null, heterozygous diploid, systematic mutation set PMID:14718172
- ENT4: null, homozygous diploid PMID:31904504
- ENV11: null, systematic mutation set PMID:21179023
- ENV9: null, systematic mutation set, strong sensitivity PMID:14661025; null, homozygous diploid, systematic mutation set PMID:24360837
- EPS1: null, systematic mutation set PMID:22511765; null, homozygous diploid PMID:31904504
- ERD1: null, systematic mutation set PMID:21179023; null, classical genetics PMID:34821548
- ERG2: null, systematic mutation set, weak sensitivity PMID:14661025; null, homozygous diploid, systematic mutation set PMID:19129474
- ERG4: null, systematic mutation set PMID:22511765
- ERG6: null, homozygous diploid, systematic mutation set PMID:19129474
- ERV25: null, homozygous diploid PMID:16380504; null, systematic mutation set PMID:21179023
- ERV29: null, homozygous diploid, systematic mutation set PMID:19129474
- FAB1: null, systematic mutation set PMID:22511765
- FAR8: null, systematic mutation set PMID:21179023
- FAT1: null, classical genetics, YPD PMID:31746669
- FES1: null, systematic mutation set PMID:22511765
- FIS1: null, systematic mutation set PMID:22511765
- FMP25: null, heterozygous diploid, systematic mutation set PMID:14718172
- FMP30: null, heterozygous diploid, systematic mutation set PMID:14718172; null, systematic mutation set PMID:22511765
- FPR1: null, systematic mutation set PMID:21179023
- FPS1: null, homozygous diploid PMID:16380504
- FRE8: null, systematic mutation set, strong sensitivity PMID:14661025; null, systematic mutation set PMID:22511765
- FUN30: null, systematic mutation set PMID:21179023
- FYV10: null, heterozygous diploid, systematic mutation set PMID:14718172
- FYV8: null, homozygous diploid PMID:16380504; null, systematic mutation set PMID:22511765; null, homozygous diploid, systematic mutation set PMID:24360837
- GAA1: reduction of function, competitive growth PMID:18622397
- GAL11: null, systematic mutation set, moderate sensitivity PMID:14661025
- GDA1: null, systematic mutation set PMID:21179023
- GEP4: null, homozygous diploid, systematic mutation set PMID:19129474
- GET1: null, classical genetics PMID:18724936; null, homozygous diploid, systematic mutation set PMID:19129474; null, systematic mutation set PMID:21179023
- GET2: null, systematic mutation set, moderate sensitivity PMID:14661025; null, classical genetics PMID:18724936
- GFA1: null, heterozygous diploid, systematic mutation set PMID:14718172; null, heterozygous diploid, systematic mutation set PMID:24360837; reduction of function, classical genetics PMID:32579556
- GGA1: null, systematic mutation set PMID:21179023
- GIS1 (histone demethylase GIS1): null, systematic mutation set PMID:21179023
- GLC7: reduction of function, classical genetics PMID:25730376
- GND1: null, homozygous diploid, systematic mutation set PMID:19129474
- GOS1 (Gos1p): null, systematic mutation set PMID:22511765
- GPB2: null, systematic mutation set PMID:22511765
- GPH1: null, systematic mutation set, weak sensitivity PMID:14661025
- GPP1: null, systematic mutation set PMID:22511765
- GRR1 (SCF ubiquitin ligase complex subunit GRR1): null, systematic mutation set, strong sensitivity PMID:14661025
- GSF2: null, systematic mutation set PMID:21179023
- GSR1: null, homozygous diploid PMID:16380504
- GTR1: null, homozygous diploid, systematic mutation set PMID:19129474
- GUP1: null, heterozygous diploid, systematic mutation set PMID:14718172
- GVP36 (Gvp36p): null, systematic mutation set PMID:22511765
- GYP1: null, homozygous diploid, systematic mutation set PMID:19129474
- HAC1: null, systematic mutation set, strong sensitivity PMID:14661025; null, heterozygous diploid, systematic mutation set PMID:14718172; null, homozygous diploid PMID:16380504; 8 more
- HAL9: null, homozygous diploid, systematic mutation set PMID:24360837
- HBT1: null, systematic mutation set PMID:21179023
- HCR1 (translation initiation factor eIF3 core subunit j): null, systematic mutation set PMID:21179023
- HHT1: null, systematic mutation set PMID:21179023
- HIP1: reduction of function, competitive growth PMID:18622397
- HIR2: null, systematic mutation set PMID:21179023
- HLJ1: null, systematic mutation set PMID:21179023
- HOF1: null, systematic mutation set, strong sensitivity PMID:14661025
- HOG1: null, classical genetics PMID:16380504; null, homozygous diploid PMID:16380504; null, systematic mutation set PMID:16380504; 5 more
- HOS2: null, classical genetics PMID:18487345; reduction of function, classical genetics PMID:18487345; null, systematic mutation set PMID:21179023
- HRD1: null, heterozygous diploid, systematic mutation set PMID:14718172; null, systematic mutation set PMID:21179023
- HSE1: null, systematic mutation set PMID:21179023; null, classical genetics, decreased resistance to ER stress, induced by tunicamycin PMID:23167605
- HSP82 (Hsp90 family chaperone HSP82): null, heterozygous diploid, systematic mutation set PMID:14718172
- HUR1 (Hur1p): null, systematic mutation set, moderate sensitivity PMID:14661025
- HXK1: null, systematic mutation set PMID:21179023
- HYM1: null, heterozygous diploid, systematic mutation set PMID:14718172
- HYR1: null, homozygous diploid, systematic mutation set PMID:19129474
- ICS3: null, classical genetics PMID:37164009
- IES2: null, systematic mutation set, weak sensitivity PMID:14661025; null, homozygous diploid, systematic mutation set PMID:19129474; null, systematic mutation set PMID:21179023
- IES3: null, systematic mutation set, weak sensitivity PMID:14661025
- IES4: null, systematic mutation set PMID:21179023
- IES5: null, systematic mutation set, weak sensitivity PMID:14661025; null, systematic mutation set PMID:21179023
- IES6: null, systematic mutation set, moderate sensitivity PMID:14661025; null, homozygous diploid, systematic mutation set PMID:19129474; null, homozygous diploid PMID:31904504
- IMH1: null, classical genetics, Inducing UPR with tunicamycin; reduced growth PMID:26966233
- INP52: null, systematic mutation set PMID:21179023
- INP54 (phosphoinositide 5-phosphatase INP54): null, systematic mutation set PMID:21179023
- IOC3: null, systematic mutation set PMID:21179023
- IPK1: null, systematic mutation set PMID:21179023; null, homozygous diploid, systematic mutation set PMID:24360837
- IPT1: null, homozygous diploid, systematic mutation set PMID:24360837
- IRA2: null, systematic mutation set PMID:22511765
- IRC22: null, heterozygous diploid, systematic mutation set PMID:14718172
- IRE1: null, systematic mutation set, strong sensitivity PMID:14661025; null, homozygous diploid PMID:16380504; null, homozygous diploid, systematic mutation set PMID:19129474; 10 more
- IRS4 (Irs4p): null, systematic mutation set PMID:21179023
- ISC1 (inositol phosphosphingolipid phospholipase): null, systematic mutation set PMID:22511765
- ISR1: overexpression, classical genetics, low level overexpression (OE) results in sensitivity, while high level OE is lethal; reversed by the PMID:32579556; unspecified, classical genetics PMID:32579556
- ISW1: null, systematic mutation set PMID:21179023
- ITC1: null, systematic mutation set PMID:21179023
- JAC1 (J-type chaperone JAC1): reduction of function, competitive growth PMID:18622397
- JIP3: null, systematic mutation set PMID:22511765; null, homozygous diploid, systematic mutation set PMID:24360837
- JNM1: null, classical genetics PMID:18806213
- KAR2: misexpression, classical genetics, increased sensitivity to UPR-inducing stress PMID:31346745
- KCS1: null, homozygous diploid, systematic mutation set PMID:19129474
- KEL1: null, systematic mutation set PMID:21179023
- KEX2: null, systematic mutation set PMID:22511765
- KIN1: null, heterozygous diploid, systematic mutation set PMID:14718172
- KIN2: null, systematic mutation set, weak sensitivity PMID:14661025; null, classical genetics, growth reduced relative to wt, and a kin1 null PMID:25348718
- KIN3 (serine/threonine protein kinase KIN3): null, homozygous diploid, systematic mutation set PMID:19129474
- KRE1: null, systematic mutation set, weak sensitivity PMID:14661025; null, homozygous diploid PMID:31904504
- KRE6: null, homozygous diploid, systematic mutation set PMID:19129474
- KTI12: null, systematic mutation set PMID:21179023
- KTR7: null, homozygous diploid PMID:16380504
- LAF1 (Laf1p): null, systematic mutation set PMID:21179023
- LAS21 (mannose-ethanolamine phosphotransferase LAS21): null, classical genetics PMID:18806213
- LDB16 (Ldb16p): null, classical genetics PMID:26275961
- LDB18: null, systematic mutation set PMID:21179023
- LGE1: null, systematic mutation set PMID:21179023
- LHP1: reduction of function, systematic mutation set PMID:34663920
- LHS1 (Hsp70 family chaperone LHS1): null, homozygous diploid, systematic mutation set PMID:19129474
- LYS9: null, homozygous diploid, systematic mutation set PMID:19129474
- MAD3: null, systematic mutation set PMID:21179023
- MCD1: conditional, classical genetics, permissive temperature (30°C), slightly increased sensitivity PMID:33683362
- MCH5: null, systematic mutation set, moderate sensitivity PMID:14661025
- MCK1: null, systematic mutation set PMID:21179023; reduction of function, systematic mutation set PMID:34663920
- MDJ2: null, heterozygous diploid, systematic mutation set PMID:14718172
- MDM35: null, systematic mutation set PMID:21179023
- MDR1: null, systematic mutation set PMID:22511765
- MED1: null, systematic mutation set PMID:21179023
- MED2: null, classical genetics, growth rate significantly lower than in tunicamycin treated wt cells PMID:33045248
- MGP12: null, heterozygous diploid, systematic mutation set PMID:14718172
- MID1: null, systematic mutation set, weak sensitivity PMID:14661025; null, classical genetics PMID:18806213; null, systematic mutation set PMID:21179023; 1 more
- MID2: null, systematic mutation set, moderate sensitivity PMID:14661025; null, homozygous diploid PMID:16380504; null, systematic mutation set PMID:22511765; 1 more
- MKK1: null, homozygous diploid PMID:16380504; null, systematic mutation set PMID:21179023; null, homozygous diploid, systematic mutation set PMID:24360837; 1 more
- MKK2 (putative mitogen-activated protein kinase kinase MKK2): null, homozygous diploid PMID:16380504; null, systematic mutation set PMID:21179023
- MLP1: null, systematic mutation set PMID:21179023
- MLP2: null, systematic mutation set PMID:21179023
- MNN10: null, systematic mutation set PMID:21179023; null, systematic mutation set PMID:22511765
- MNN11: null, systematic mutation set PMID:22511765; null, homozygous diploid PMID:31904504
- MNT4: null, systematic mutation set PMID:22511765
- MOB2: null, heterozygous diploid, systematic mutation set PMID:14718172
- MOG1: null, systematic mutation set PMID:21179023
- MON2: null, homozygous diploid, systematic mutation set PMID:19129474
- MRC1: reduction of function, systematic mutation set PMID:34663920
- MRP7: null, systematic mutation set, strong sensitivity PMID:14661025
- MRPL17: null, heterozygous diploid, systematic mutation set PMID:24360837
- MRPL33: null, heterozygous diploid, systematic mutation set PMID:14718172
- MRPL35: null, systematic mutation set PMID:22511765
- MRPS18: null, heterozygous diploid, systematic mutation set PMID:14718172
- MRPS35: null, systematic mutation set PMID:22511765
- MSH6: null, systematic mutation set PMID:21179023
- MSN4: null, homozygous diploid PMID:16380504
- MUK1: null, heterozygous diploid, systematic mutation set PMID:24360837
- NAB6: null, systematic mutation set, weak sensitivity PMID:14661025
- NAS2: null, systematic mutation set PMID:22511765
- NEW1: null, systematic mutation set PMID:21179023
- NHA1: null, systematic mutation set, strong sensitivity PMID:14661025; null, systematic mutation set PMID:22511765
- NHP10: null, systematic mutation set, weak sensitivity PMID:14661025; reduction of function, systematic mutation set PMID:34663920
- NIC96 (linker nucleoporin NIC96): conditional, classical genetics, permissive temperature (24°C) PMID:16118201
- NIP100: null, systematic mutation set PMID:21179023
- NOC4: reduction of function, competitive growth PMID:18622397
- NOP1: reduction of function, competitive growth PMID:18622397
- NOP16: null, systematic mutation set PMID:21179023
- NOT3: null, systematic mutation set PMID:21179023; null, systematic mutation set PMID:22511765
- NPR1: null, systematic mutation set PMID:21179023
- NPR2: null, systematic mutation set PMID:21179023; null, systematic mutation set PMID:22511765
- NPR3: null, systematic mutation set PMID:22511765
- NPT1: null, systematic mutation set PMID:21179023
- NSG1: reduction of function, systematic mutation set PMID:34663920
- NUP188: null, homozygous diploid, systematic mutation set PMID:19129474; null, systematic mutation set PMID:21179023
- NUP84: null, homozygous diploid, systematic mutation set PMID:19129474
- NVJ2 (Nvj2p): reduction of function, systematic mutation set PMID:34663920
- OCA1: null, systematic mutation set PMID:21179023
- OCA6: null, heterozygous diploid, systematic mutation set PMID:14718172; null, homozygous diploid, systematic mutation set PMID:19129474
- OCT1: null, systematic mutation set, strong sensitivity PMID:14661025
- OLA1: null, homozygous diploid, systematic mutation set PMID:19129474
- OPI3: null, classical genetics PMID:18806213
- OPI8: null, homozygous diploid PMID:16380504
- OPI9: null, homozygous diploid, systematic mutation set PMID:19129474; null, systematic mutation set PMID:22511765
- OST3: null, classical genetics PMID:18806213; null, homozygous diploid, systematic mutation set PMID:19129474
- PAF1: null, homozygous diploid, systematic mutation set PMID:19129474
- PBI2: null, systematic mutation set, weak sensitivity PMID:14661025
- PBS2: null, homozygous diploid PMID:16380504; null, systematic mutation set PMID:22511765; null, homozygous diploid, systematic mutation set PMID:24360837
- PCL1: null, heterozygous diploid, systematic mutation set PMID:14718172
- PCL7: null, systematic mutation set PMID:22511765
- PDA1: null, systematic mutation set PMID:21179023
- PDE2: null, systematic mutation set PMID:22511765
- PDR18: null, systematic mutation set PMID:22511765
- PEF1: null, systematic mutation set PMID:21179023; null, systematic mutation set PMID:22511765
- PEP12: null, homozygous diploid, systematic mutation set PMID:19129474
- PEP3: null, homozygous diploid, systematic mutation set PMID:19129474; null, homozygous diploid PMID:31904504
- PEP7: null, systematic mutation set PMID:22511765
- PER1: null, systematic mutation set, weak sensitivity PMID:14661025; null, classical genetics PMID:18806213
- PET309: null, systematic mutation set, moderate sensitivity PMID:14661025
- PFK2: null, systematic mutation set, moderate sensitivity PMID:14661025
- PGD1: null, systematic mutation set, weak sensitivity PMID:14661025; null, homozygous diploid, systematic mutation set PMID:19129474; null, homozygous diploid PMID:31904504
- PHO23: null, systematic mutation set PMID:21179023; reduction of function, systematic mutation set PMID:34663920
- PHO80: null, classical genetics PMID:12077337; null, homozygous diploid PMID:16380504; null, systematic mutation set PMID:21179023; 1 more

Phenotype: resistance to chemicals: decreased (tunicamycin)
Parent terms: is a resistance to chemicals: decreased
